Disease: Ichthyosis, Spastic Quadriplegia, and Mental Retardation
Species: Rattus norvegicus
Database: Rat Genome Database disease ontology annotations
Identifier: DOID:9000515
Synonyms: CONGENITAL ICHTHYOSIS-INTELLECTUAL DISABILITY-SPASTIC QUADRIPLEGIA SYNDROME; Ichthyosis, spastic quadriplegia, and impaired intellectual development; ISQMR
Parent terms: is a intellectual disability; is a quadriplegia; is a ichthyosis
Evidence codes: ISO sequence orthology

Genes annotated directly (1):
- Elovl4 (ELOVL fatty acid elongase 4): ISO from OMIM; ISO from ClinVar PMID:11138005
